# Tyrphostin AG 528

Organism: Homo sapiens
Source: Probes & Drugs

Targets (12):
- ALDH1A1 (aldehyde dehydrogenase 1 family member A1): biochemical pActivity 5.05
- BLM (BLM RecQ like helicase): biochemical pActivity 4.6
- FBXO3 (F-box protein 3): biochemical pActivity 4.8
- FTL (ferritin light chain): biochemical pActivity 4.75
- HPGD (15-hydroxyprostaglandin dehydrogenase): biochemical pActivity 4.55
- KDM4E (lysine demethylase 4E): biochemical pActivity 4.7
- KMT2A (lysine methyltransferase 2A): biochemical pActivity 4.75
- LMNA (lamin A/C): biochemical pActivity 5.2
- MEN1 (menin 1): biochemical pActivity 4.75
- PMP22 (peripheral myelin protein 22): biochemical pActivity 4.57
- POLB (DNA polymerase beta): biochemical pActivity 4.7
- SMN1 (survival of motor neuron 1, telomeric): biochemical pActivity 4.95
